MP:0002223 lymphoid hypoplasia
Mus musculus, Enrichr library MGI Mammalian Phenotype 2017

Set type: genes associated with a phenotype

Genes (10):
Rassf5, Eef1a2, Fads2, Sash3, Fubp1, Prkdc, Traf2, Was, Sgpl1, Myc
